histone H3K9 dimethyltransferase activity
Xenopus laevis, Gene Ontology annotations

Catalysis of the reaction: L-lysyl9-[histone H3] + 2 S-adenosyl-L-methionine = 2 H+ + N6,N6-dimethyl-L-lysyl9-[histone H3] + 2 S-adenosyl-L-homocysteine. This reaction is the successive addition of two methyl groups to the unmethylated lysine residue at position 9 of histone H3, producing histone H3K9me2.

Identifier: GO:0140942
Synonyms: histone H3K9 dimethylase activity; histone H3K9 mono/dimethylase activity; histone lysine N-dimethyltransferase activity (H3-K9 specific)
Parent terms: is a histone H3K9 methyltransferase activity
Aspect: molecular function
Evidence codes: IEA electronic annotation; ISS sequence or structural similarity

Genes annotated directly (1):
- setdb1.L (SET domain bifurcated 1 L homeolog): enables, ISS; IEA
